# Ependymal Cell Brain Mouse

Organism: Mus musculus
Source: Enrichr library CellMarker 2024
Set type: marker genes of a cell type
Resource: http://bio-bigdata.hrbmu.edu.cn/CellMarker/

Genes (61):
- Lrriq1 (leucine-rich repeats and IQ motif containing 1)
- Dnah12 (dynein, axonemal, heavy chain 12)
- Spag16 (sperm associated antigen 16)
- Gja1 (gap junction protein, alpha 1)
- Mia (MIA SH3 domain containing)
- Rgs22 (regulator of G-protein signalling 22)
- Foxj1 (forkhead box J1)
- Ak9 (adenylate kinase 9)
- S100b (S100 protein, beta polypeptide, neural)
- Lrguk (leucine-rich repeats and guanylate kinase domain containing)
- Dnai3 (dynein axonemal intermediate chain 3)
- Plac9 (placenta specific 9)
- Cfap65 (cilia and flagella associated protein 65)
- Ucma (upper zone of growth plate and cartilage matrix associated)
- Sox9 (SRY (sex determining region Y)-box 9)
- Cfap299 (cilia and flagella associated protein 299)
- Vwa3a (von Willebrand factor A domain containing 3A)
- Dnah6 (dynein, axonemal, heavy chain 6)
- Zbbx (zinc finger, B-box domain containing)
- Cfap61 (cilia and flagella associated protein 61)
- Adamts20 (ADAM metallopeptidase with thrombospondin type 1 motif 20)
- Ccdc146 (coiled-coil domain containing 146)
- Efhb (EF hand domain family, member B)
- Dnah10 (dynein, axonemal, heavy chain 10)
- Ttc21a (tetratricopeptide repeat domain 21A)
- Fhad1 (forkhead-associated phosphopeptide binding domain 1)
- Ttll8 (tubulin tyrosine ligase-like family, member 8)
- Rsph4a (radial spoke head 4 homolog A (Chlamydomonas))
- Cfap44 (cilia and flagella associated protein 44)
- Lmntd1 (lamin tail domain containing 1)
- Rarres2 (retinoic acid receptor responder (tazarotene induced) 2)
- Kif6 (kinesin family member 6)
- Hdc (histidine decarboxylase)
- Ccdc60 (coiled-coil domain containing 60)
- Enkur (enkurin, TRPC channel interacting protein)
- Tmem212 (transmembrane protein 212)
- Ttc29 (tetratricopeptide repeat domain 29)
- Ak7 (adenylate kinase 7)
- Cdhr4 (cadherin-related family member 4)
- Iqck (IQ motif containing K)
- Dnah3 (dynein, axonemal, heavy chain 3)
- Dnah11 (dynein, axonemal, heavy chain 11)
- Dynlrb2 (dynein light chain roadblock-type 2)
- Tm4sf1 (transmembrane 4 superfamily member 1)
- Ccdc180 (coiled-coil domain containing 180)
- Cfap43 (cilia and flagella associated protein 43)
- Tmem232 (transmembrane protein 232)
- Spata17 (spermatogenesis associated 17)
- Cfap46 (cilia and flagella associated protein 46)
- Dnah5 (dynein, axonemal, heavy chain 5)
- Kif9 (kinesin family member 9)
- Odad1 (outer dynein arm docking complex subunit 1)
- Armc3 (armadillo repeat containing 3)
- Eps8l1 (EPS8 signaling adaptor L1)
- Daw1 (dynein assembly factor with WDR repeat domains 1)
- Ccdc170 (coiled-coil domain containing 170)
- Hydin (HYDIN, axonemal central pair apparatus protein)
- Spef2 (sperm flagellar 2)
- Spag17 (sperm associated antigen 17)
- Nek11 (NIMA (never in mitosis gene a)-related expressed kinase 11)
- Clu (clusterin)
